Organism: Candida dubliniensis CD36
Source: Gene Ontology annotations
Aspect: biological process
Evidence codes: IEA electronic annotation

Genes annotated directly (2):
- OFD1 (oxidative DNA demethylase): acts upstream of or within, IEA
- RAD6 (E2 ubiquitin-conjugating protein): acts upstream of or within, IEA

GO term: negative regulation of SREBP signaling pathway
Any process that stops, prevents or reduces the frequency, rate or extent of the SREBP signaling pathway.
Identifier: GO:2000639
Synonyms: negative regulation of SREBP-mediated signaling pathway; negative regulation of SREBP-mediated signalling pathway
Parent terms: is a negative regulation of intracellular signal transduction; is a regulation of SREBP signaling pathway
Regulates: negatively regulates SREBP signaling pathway
